Organism: Mus musculus
Source: miEAA, GO Annotations mature

microRNAs (1):
- mmu-miR-155-5p

microRNA set: regulation of cell population proliferation (GO:0042127)
